positive regulation of telomerase catalytic core complex assembly
Canis lupus familiaris, Gene Ontology annotations

Any process that activates or increases the frequency, rate or extent of telomerase catalytic core complex assembly.

Identifier: GO:1904884
Synonyms: positive regulation of telomerase catalytic core complex formation; up regulation of telomerase catalytic core complex assembly; up regulation of telomerase catalytic core complex formation; up-regulation of telomerase catalytic core complex assembly; up-regulation of telomerase catalytic core complex formation; upregulation of telomerase catalytic core complex assembly
Parent terms: is a positive regulation of protein-containing complex assembly; is a regulation of telomerase catalytic core complex assembly
Regulates: positively regulates telomerase catalytic core complex assembly
Aspect: biological process
Evidence codes: IEA electronic annotation

Genes annotated directly (2):
- ATM (ATM serine/threonine kinase): involved in, IEA
- ATR (ATR serine/threonine kinase): involved in, IEA
